Phenotype: Muscle fiber hyaline bodies
Species: Homo sapiens
Database: Human Phenotype Ontology gene annotations
Description: Subsarcolemmal, eosinophilic glass-like regions in the cytoplasm of muscle fibers. Hyaline bodies show significant reactivity to myofibrillar ATPase after acid pre-incubation and with immunohistochemistry, show intense reactivity with only slow myosin heavy chain. Electron microscopy of the affected areas show a lack of myofibrils and a uniform, finely granular matrix, sometimes suggesting a filamentous nature, containing few scattered nuclei and mitochondria.
Identifier: HP:0100306
Synonyms: Muscle fibre hyaline bodies
Parent terms: is a Muscle fiber cytoplasmatic inclusion bodies

Genes with this phenotype in their diseases (1):
- MYH7 (myosin heavy chain 7): myopathy, myosin storage, autosomal recessive (OMIM:255160, 3/3)
